Organism: Homo sapiens
Source: Enrichr library PFOCR Pathways 2023
Set type: genes read from a pathway figure of a published paper
Resource: https://pfocr.wikipathways.org/

Genes (17):
- STAT1 (signal transducer and activator of transcription 1)
- IFNG (interferon gamma)
- TYK2 (tyrosine kinase 2)
- IRF9 (interferon regulatory factor 9)
- PIAS1 (protein inhibitor of activated STAT 1)
- IFIT1 (interferon induced protein with tetratricopeptide repeats 1)
- IRF1 (interferon regulatory factor 1)
- TRA (T cell receptor alpha locus)
- JAK1 (Janus kinase 1)
- IFIT1BL2
- TNF (tumor necrosis factor)
- SOCS1 (suppressor of cytokine signaling 1)
- STAT2 (signal transducer and activator of transcription 2)
- JAK2 (Janus kinase 2)
- IFIT1BL1
- GRP (gastrin releasing peptide)
- IFI35 (interferon induced protein 35)

Gene list: PMC5723694 F3
Study: PMC5723694
